Organism: Homo sapiens
Source: miEAA, NPInter mature

microRNAs (11):
- hsa-miR-1249-3p
- hsa-miR-15b-5p
- hsa-miR-16-1-3p
- hsa-miR-195-3p
- hsa-miR-224-5p
- hsa-miR-382-5p
- hsa-miR-424-5p
- hsa-miR-490-3p
- hsa-miR-491-3p
- hsa-miR-497-3p
- hsa-miR-503-3p

microRNA set: NONHSAG012706
